RNA-directed RNA polymerase activity
Arabidopsis thaliana, Gene Ontology annotations

Catalysis of the reaction: nucleoside triphosphate + RNA(n) = diphosphate + RNA(n+1); uses an RNA template, i.e. the catalysis of RNA-template-directed extension of the 3'-end of an RNA strand by one nucleotide at a time.

Identifier: GO:0003968
Synonyms: RdRP activity; RNA nucleotidyltransferase (RNA-directed) activity; RNA-dependent RNA polymerase activity; RNA-dependent RNA replicase activity; RNA-directed 5'-3' RNA polymerase activity
Parent terms: is a 5'-3' RNA polymerase activity
Aspect: molecular function
Evidence codes: IBA biological aspect of ancestor; IDA direct assay; IEA electronic annotation; ISS sequence or structural similarity

Genes annotated directly (2):
- RDR2 (RNA-dependent RNA polymerase 2): enables, IDA PMID:34903670; IEA; IBA
- RDR6 (RNA-dependent RNA polymerase 6): enables, IEA; IBA; ISS PMID:10850496

Genes annotated directly: enables, IEA; IBA (4):
RDR1, AT2G19920, AT2G19930, AT2G19910
